Organism: Homo sapiens
Source: miEAA, miRPathDB GO Biological process mature

microRNAs (13):
hsa-miR-144-3p, hsa-miR-146a-5p, hsa-miR-34a-5p, hsa-miR-449a, hsa-miR-181a-5p, hsa-miR-204-5p, hsa-miR-130a-3p, hsa-miR-34c-5p, hsa-miR-106b-5p, hsa-miR-27b-3p, hsa-miR-27a-3p, hsa-miR-452-5p, hsa-miR-548c-3p

microRNA set: cell proliferation involved in heart valve development
